Transcription factor: TBX18 (T-box transcription factor 18)
Species: Homo sapiens
Database: ChEA3, Enrichr query co-occurrence library
Content: the 300 genes that most often appear with the factor in gene lists submitted for enrichment analysis

Co-occurring genes (298):
OSER1, COL3A1, FOXC1, NR2F2, DLEC1, DCN, CXCL12, DDR2, COL1A1, LOX, COL1A2, TBX15, CYP1B1, CDH11, PDGFRA, SLIT2, COL12A1, PRRX1, WNT5A, ACTA2, TWIST1, THBS1, PXDN, IGF2, FN1,
CCN2, LPAR1, COL5A1, FBN1, SFRP1, COL6A3, NPRL3, AURKB, SLIT1, ALDH1A2, POSTN, TIMP3, SHOX2, TBX3, FST, CCN4, EBF1, TGFBI, VCAN, EBF2, RUNX1T1, SIX1, THBS2, FOXC2, NR2F1,
KIF26B, FLRT2, TGFBR3, COL4A1, FBN2, TAGLN, GPC6, ADAM12, SFRP2, IGFBP3, BNC2, LOXL2, SOX9, MYLK, COL5A2, SVEP1, TINAGL1, MGP, FBLN5, OGN, SULF1, CCDC80, VGLL3, MYL9, EDNRA,
LUM, EGFR, MME, MECOM, EBF3, COL8A1, NFIA, PTP4A3, MEIS2, CCN1, COLEC12, EFNA5, PITX2, EPHA7, FAT4, INHBA, ZFHX4, DAB2, MSRB3, LTBP1, CXCL10, ISLR, GJA1, HMGA2, SERPINB8,
COL11A1, AKAP12, ADAMTS2, KLF4, ADAMTS1, FOXD1, COL6A2, TNC, ITGA11, GATA6, IGFBP5, SEMA3A, THBD, COL4A2, PCDHB16, MN1, PAPPA, EFEMP1, MRC2, ANGPT1, HMCN1, IRX3, CDH2, MMP2, DKK2,
PCDH7, IGFBP7, FBLN1, TNS3, SEMA3D, FGFR2, PDGFRB, MSX1, NRN1, PDZRN3, SMOC2, PCDH18, BMPER, NT5E, CFH, JAG1, PCDHGA5, CAV1, CALD1, FLNC, TWIST2, ADGRA2, BICC1, GAS1, TNS1,
BGN, COL6A1, LTBP3, TRPS1, ADAMTS5, LAMA2, ITGA8, EGFLAM, SNAI2, NTRK2, BMP4, MLF2, FGFR1, HAS2, COL14A1, LAMA4, NID1, HTRA1, ID4, CYP26B1, RBMS3, PLPP3, FOXF2, EGR1, VCAM1,
TFPI, NRP1, CAVIN2, PTN, FBLN2, TBX2, RORA, MAFB, RSPO3, MRTFA, SEMA3C, NELL2, PTX3, LOXL1, NRG1, CD248, DCLK1, PRSS23, PTGS2, EDIL3, TSHZ3, MAF, ZEB2, BMP7, NR4A2,
OLFML3, EYA4, SCARA3, CCND1, TGFB2, PLXNA1, SMIM29, CPED1, SPARC, PHLDB2, LRIG1, GLI2, EN1, TGFBR2, OSR2, ALX4, PIEZO2, GFRA1, PTGFR, MEIS1, NIBAN1, SULF2, CCND2, SOX6, CGNL1,
IL1R1, FZD1, DPYSL3, SALL1, FIBIN, PCOLCE, GREM1, TLL1, FMOD, NFIB, BHLHE40, ITGA1, EPHA3, NCOA3, BDNF, PDGFC, FOXP2, LRIG3, SERPINF1, EMP1, NCAM1, NID2, FSTL1, MEF2C, BMP6,
CRISPLD2, PRKG1, ANXA1, SERPINE1, ZIC1, RUNX2, PXMP2, PTGIS, RUNX1, NDNF, PCDH9, EPAS1, NFIX, IGF1, DDAH1, THSD4, CD44, LEPR, EPHA4, PID1, DPYSL2, COL18A1, TGFB3, FHL2, MMP16,
SEMA5A, CD109, SOX11, ZFPM2, SERPINE2, CXXC1, EFNB2, PLAGL1, BTF3P11, CCL2, HOOK2, MEST, FOS, VEGFC, GSN, FLT1, H19, GPC3, SGK1, MEOX2, GHR, ARHGAP42, CCDC3
